Phenotype: abnormal ether lipid level
Species: Mus musculus
Database: Mouse Genome Informatics, Mammalian Phenotype annotations of single-gene genotypes
Description: anomaly in the amount of lipids in which one or more of the carbon atoms on glycerol is bonded to an alkyl chain via an ether linkage, as opposed to the usual ester linkage
Identifier: MP:0012220
Synonyms: abnormal ether glycerolipid level; abnormal ether phospholipid level
Parent terms: is a abnormal phospholipid level
Child terms with annotated genes: abnormal plasmalogen level (4)

Genes whose perturbation gives this phenotype (4):
- Acbd5 (acyl-Coenzyme A binding domain containing 5): Acbd5<tm1a(EUCOMM)Wtsi>/Acbd5<tm1a(EUCOMM)Wtsi> PMID:33244184
- Agmo (alkylglycerol monooxygenase): Agmo<tm2a(EUCOMM)Wtsi>/Agmo<tm2a(EUCOMM)Wtsi> PMID:36690320
- Far1 (fatty acyl CoA reductase 1): Far1<em1(IMPC)Wtsi>/Far1<em1(IMPC)Wtsi> PMID:37039784
- Peds1 (plasmanylethanolamine desaturase 1): Peds1<tm1a(KOMP)Wtsi>/Peds1<tm1a(KOMP)Wtsi> PMID:36690320

Further genes annotated to more specific terms (3):
- Pex10 (peroxisomal biogenesis factor 10)
- Sgms1 (sphingomyelin synthase 1)
- Tysnd1 (trypsin domain containing 1)
